Organism: Homo sapiens
Source: Harmonizome dataset Pathway Commons Protein-Protein Interactions
Set type: interacting protein
Association: protein-protein associations from low-throughput or high-throughput protein-protein interaction data
Measurement: association by data aggregation

Genes (117):
PRKDC, AGAP4, CREBBP, DDX19A, ASPM, EIF3I, OSTM1, XRCC6, ALMS1, GRHPR, ALDOA, RUVBL2, PHF10, HNRNPA1, PFN1, CLU, ATM, HIC2, ZSCAN18, XRCC5, DGUOK, RPL11, SOWAHC, KIF3A, NPC2,
ATP6V0D1, AFTPH, TP53BP1, UNC119, OGFOD1, KLHL27, SMC2, FIP1L1, NOMO3, WDR20, OXR1, LDHB, RPS19BP1, CTSK, TGM3, LDHA, PPP1R18, THOC5, ZFAND2A, GGH, COL1A2, WBP1L, MYL12A, CTSD, MRPS18C,
SYCP3, EIF4G3, ACTG1, MAP2K2, TPT1, RBM5, PPIA, MCM4, SRSF2, LDHC, VKORC1, GSTP1, PSMA6, XRCC4, TSFM, TOP1, PNKP, APLF, NEU1, UBE2L3, ZWINT, DPP3, BBOF1, EEF1A1, LAP3,
TPI1, ZNF428, GPANK1, NHEJ1, NDUFA13, GAPDH, PALLD, STRN3, GZMK, KDELR1, WARS1, ENO1, TRAPPC3, EIF2AK1, ANAPC10, B9D1, PA2G4, ATR, PEX10, MICAL3, COMMD1, MCRS1, HK1, TAGLN2, UFSP2,
UBC, SNX3, CPNE1, AGO2, HMGN1, FLNA, SEMA4G, HNRNPA2B1, BTG1, RHBDD2, UBB, ETF1, NDUFB10, ATOSA, EIF4A1, CAP1, PGP

Gene set: LIG4
ligase IV, DNA, ATP-dependent. The protein encoded by this gene is a DNA ligase that joins single-strand breaks in a double-stranded polydeoxynucleotide in an ATP-dependent reaction. This protein is essential for V(D)J recombination and DNA double-strand break (DSB) repair through nonhomologous end joining (NHEJ). This protein forms a complex with the X-ray repair cross complementing protein 4 (XRCC4), and further interacts with the DNA-dependent protein kinase (DNA-PK). Both XRCC4 and DNA-PK are known to be required for NHEJ. The crystal structure of the complex formed by this protein and XRCC4 has been resolved. Defects in this gene are the cause of LIG4 syndrome. Alternatively spliced transcript variants encoding the same protein have been observed. [provided by RefSeq, Jul 2008] (NCBI Entrez Gene Database, 3981)
Link: http://www.ncbi.nlm.nih.gov/gene/3981
